ZNF778 (zinc finger protein 778)
Homo sapiens, ChEA3 tissue library, endocrine glands

Content: genes co-expressed with the factor in samples of this tissue

Co-expressed genes (299):
PKD1L3, AP002884.2, FAM86HP, LMO7DN, PAIP2, XX-CR54.1, FAM90A1, RPL23AP51, ESRRAP2, ZRANB1, MNAT1, ADAM20P1, RP11-12A20.7, RP11-15H20.8, TMEM81, AC011043.1, FAM91A3P, ERVK3-1, MRPL36, PDE4DIPP4, YTHDF3, PRIM2, KRT8P46, ACMSD, PDPK2P,
DNAJB13, DCP1A, ZNF839, CTTNBP2NL, BEND3P3, RP11-586K12.13, FUT4, RP11-475I24.9, LL22NC03-80A10.6, ULK4P3, SPDYE1, RP11-458D21.5, RP11-795F19.5, ZNF230, SLC71A3P, POLR1H, STRIP1, MAFA, AGO2, CYMP, RP11-574M7.1, PSPC1, HSPA14, TTC6, BEND3P1,
CD99P1, CSNK1G1, VPS11, SPDYE6, PARGP1, KATNBL1P6, SPDYE18, MTCO1P19, ZNF491, RP11-453E17.3, NPIPB6, PFN1P4, AC000095.12, RAB28P5, RP11-55J15.2, ULK4P2, SRSF12, CDR1, SPNS1, SNRPCP9, PLA2G15, RP4-614C10.3, C14orf93, HAPSTR1, NKX6-2,
CSPG4P11, PDXDC2P, C8orf89, ZNRF2P2, STRC, VMA12, EAF1, RP11-353N4.5, PLGLB2, ANTXRLP1, IGHE, DUXAP9, MRPS31P5, RPL23AP87, CENPN, DPYS, RP11-146B14.1, FOXC1, MGAM2, ZNF442, RP11-295P9.13, GTF2IP12, ZNF267, STARD5, CASP8AP2,
TAOK1, RP4-730K3.3, FAM91A1, RNF185, CTD-2666L21.1, FSIP1, RP11-145E5.5, PHKG1, REG4, LDC1P, TRIM60P14, FKBP6, RP11-15B24.3, AL049758.2, EMG1, RP11-111F5.5, RP11-106M3.2, LINC00680, TRIM15, GPR79P, KRAS, RPSAP40, TUBA3C, TAC3, ADAD2,
RP11-546B8.3, RCC2P8, BMS1, ACOT6, AC005779.2, SNRPCP10, ZNF550, AC023908.1, CSPG4P10, MAGEC1, TSSK2, RP1-39G22.4, DYNLL1P1, PFN1P3, MYO1A, RP11-213G2.1, IDI2, DASS-312M4.10, RP11-646I6.3, BMS1P4, RP11-104H15.12, OR7E128P, ZNF565, KIF27, CTC-518B2.8,
LA16C-60G3.6, BMS1P1, NCCRP1, RS1, NDUFS5P5, CH17-472G23.1, GOLGA8H, MED6, GS1-259H13.13, MCHR2, RP11-757G14.3, MRPL35, PPP1R2, ZNF79, C16orf46, FAR2P4, RP11-760D2.10, GAPDHP45, RP11-454P7.3, KNOP1P5, COX16, PDPK1, PARG, TRIM26BP, MMP12,
HAUS2, RP11-553K23.2, RP4-604A21.1, CFAP65, ADAM21, SCAMP1, RP11-794P6.2, OBI1, LAP3, INHCAP, TPTE, MPRIPP1, DDN, MRPL35P3, ADAM5, GLUD1P3, CTD-2547E10.6, OR2C3, SUGT1P3, AF011889.5, GUCY2C, ADAM7, RP11-611O2.3, CCDC183, RP1-232L24.2,
ULK4P1, ZBTB32, ALX3, TSSK1B, PCBP2P1, RPSAP41, ZFAT, CFAP20, PPP1R2B, RBBP5, RP11-402G3.3, ZNF256, ATG101, SMURF2P1, CXorf51B, RP11-526A4.1, ANOS2P, CCDC150P1, RP11-322N21.2, SLC25A24P1, RNY4P13, RP11-574E24.3, MGAT2, OR7D1P, TP53TG3,
LA16C-306E5.2, FAM236A, TPTE2, AC098826.5, ZNF705A, CGB2, MOSMO, RP13-33H18.1, RP5-937E21.8, AC027682.1, ANKRD62P1, SEC22B, JRK, ZNF324, DEFB109B, RP11-403I13.4, MEI4, RP11-84A14.6, BP-2171C21.2, RP11-403I13.9, C16orf82, NBPF5P, RP11-303G3.6, XX-FW81066F1.2, LRRC74BNL,
PPP2R2D, SNAPC2, RP11-206L10.8, RP1-172N19.1, OR4C4P, RP11-309L24.4, RNASE4, RP5-905H7.10, RP11-382B18.5, RP11-89K11.1, BMS1P3, MICE, KCTD9P4, ENPP7P1, RP3-465N24.5, DEFB109D, AC096579.13, CFAP47, AE000660.4, CCDC179, AGT, SYNM, PFN1P6, HLA-L, ZNF705EP,
GARIN4, COCH, PPP1R2P1, HSFY2, CTD-2116N17.1, MTND5P8, CALML3, XXBAC-BPG32J3.20, RP11-343C2.7, RP11-249L12.1, MYLK4, VDAC1P8, RP11-23J9.6, SAA2-SAA4, HCG27, ACSM4, BMS1P21, RP11-495P10.10, H3-4, ANP32CP, TUBA3D, CTD-2285G11.1, RP11-402G3.5, TEX12
